Organism: Homo sapiens
Source: Human Reference Atlas ASCT+B tables
Organ: lymph node

Gene markers (3):
CD4, CD8A, CD3D

Protein markers (2):
- CD4+/- or CD8+/-
- CD3+

Cell type: T Cell, lymph node
Located in: Medullary Cord
